Regulator: POLR1A (RNA polymerase I subunit A)
Species: Homo sapiens
Database: RegNetwork

Targets (6):
ANP32B, E2F1, NFKBIB, NOLC1, POLR1E, RRN3
